Organism: Homo sapiens
Source: DisGeNET, all sources
Class: Neoplastic Process

Score 0.3 or more (24):
AREG, BCL2, BCL2L1, CEBPA, CSF3, DPYD, EGFR, FAT1, GPX1, GRP, MAL, MAPK1, MAPK3, RAD51, RARB, STAT6, TGFA, TYMS, UROD, VEGFA, XRCC3, BAP1, APOBEC3B, PRAME

Score below 0.1, mostly text-mined (11):
ASAH1, BAG1, EGF, SMN1, SMN2, SOX3, PLA2G15, PHPT1, ACSS2, ACCS, MIR501

Disease: Cancer of Head
UMLS: C0751177
